# clathrin heavy chain binding (GO:0032050)

Organism: Mus musculus
Source: miEAA, GO Annotations indirect mature

microRNAs (31):
mmu-miR-1192, mmu-miR-129-1-3p, mmu-miR-129-2-3p, mmu-miR-149-5p, mmu-miR-15a-5p, mmu-miR-17-5p, mmu-miR-1896, mmu-miR-191-5p, mmu-miR-1983, mmu-miR-24-3p, mmu-miR-26a-5p, mmu-miR-301b-3p, mmu-miR-3065-5p, mmu-miR-3069-5p, mmu-miR-3087-3p, mmu-miR-324-3p, mmu-miR-3470b, mmu-miR-34a-5p, mmu-miR-34b-5p, mmu-miR-34c-5p, mmu-miR-362-5p, mmu-miR-412-3p, mmu-miR-449a-5p, mmu-miR-449b, mmu-miR-449c-5p,
mmu-miR-495-3p, mmu-miR-541-5p, mmu-miR-743a-3p, mmu-miR-743b-3p, mmu-miR-7b-5p, mmu-miR-9-5p
